Organism: Homo sapiens
Source: Harmonizome dataset HMDB Metabolites of Enzymes
Set type: metabolite
Association: protein-metabolite associations by manual literature curation
Measurement: association by literature curation

Genes (39):
- GPAA1 (glycosylphosphatidylinositol anchor attachment 1)
- PIGN (phosphatidylinositol glycan anchor biosynthesis class N)
- PIGT (phosphatidylinositol glycan anchor biosynthesis class T)
- PIGS (phosphatidylinositol glycan anchor biosynthesis class S)
- B3GALT5 (beta-1,3-galactosyltransferase 5)
- PIGH (phosphatidylinositol glycan anchor biosynthesis class H)
- GBA2 (glucosylceramidase beta 2)
- GLTPD2 (glycolipid transfer protein domain containing 2)
- GM2A (ganglioside GM2 activator)
- B3GNT5 (UDP-GlcNAc:betaGal beta-1,3-N-acetylglucosaminyltransferase 5)
- PIGO (phosphatidylinositol glycan anchor biosynthesis class O)
- PIGK (phosphatidylinositol glycan anchor biosynthesis class K)
- PIGU (phosphatidylinositol glycan anchor biosynthesis class U)
- CD1B (CD1b molecule)
- NPC2 (NPC intracellular cholesterol transporter 2)
- PIGX (phosphatidylinositol glycan anchor biosynthesis class X)
- LBP (lipopolysaccharide binding protein)
- PIGZ (phosphatidylinositol glycan anchor biosynthesis class Z (Gwada blood group))
- CD1A (CD1a molecule)
- PIGY (phosphatidylinositol glycan anchor biosynthesis class Y)
- PIGF (phosphatidylinositol glycan anchor biosynthesis class F)
- PLEKHA8P1 (pleckstrin homology domain containing A8 pseudogene 1)
- PIGQ (phosphatidylinositol glycan anchor biosynthesis class Q)
- PIGW (phosphatidylinositol glycan anchor biosynthesis class W)
- PIGP (phosphatidylinositol glycan anchor biosynthesis class P)
- PIGL (phosphatidylinositol glycan anchor biosynthesis class L)
- CD1E (CD1e molecule)
- GLTP (glycolipid transfer protein)
- CD1C (CD1c molecule)
- PIGM (phosphatidylinositol glycan anchor biosynthesis class M)
- PIGG (phosphatidylinositol glycan anchor biosynthesis class G (EMM blood group))
- CD1D (CD1d molecule)
- PIGA (phosphatidylinositol glycan anchor biosynthesis class A)
- CPTP (ceramide-1-phosphate transfer protein)
- PIGV (phosphatidylinositol glycan anchor biosynthesis class V)
- PLEKHA8 (pleckstrin homology domain containing A8)
- PIGC (phosphatidylinositol glycan anchor biosynthesis class C)
- PIGB (phosphatidylinositol glycan anchor biosynthesis class B)
- GBGT1 (globoside alpha-1,3-N-acetylgalactosaminyltransferase 1 (FORS blood group))

Set: Ganglioside GT1b (d18:1/20:0)
Link: http://www.hmdb.ca/metabolites/HMDB11983
